GMP synthase (glutamine-hydrolyzing) activity
Homo sapiens, Gene Ontology annotations

Catalysis of the reaction: ATP + XMP + L-glutamine + H2O = AMP + diphosphate + GMP + L-glutamate + 2H+.

Identifier: GO:0003922
Parent terms: is a carbon-nitrogen ligase activity, with glutamine as amido-N-donor
Child terms with annotated genes: GMP synthase activity (1)
Aspect: molecular function
Evidence codes: EXP inferred from experiment; IDA direct assay; IEA electronic annotation

Genes annotated directly (1):
- GMPS (guanosine monophosphate synthase): enables, EXP PMID:7706277; IDA PMID:8089153; IEA
